Organism: Mus musculus
Source: miEAA, miRTarBase mature

microRNAs (1):
mmu-miR-19b-3p

microRNA set: Pak3
